# CAVIN1 (caveolae associated protein 1)

Organism: Homo sapiens
Source: TFLink, small- and large-scale evidence

Targets (345):
AARS1, ABHD17A, ABHD5, ACAD9, ACBD5, ACP6, ACVR1, ADAMTS14, ADAMTS4, ADGRG3, AFF4, AKNA, ALDH5A1, ALOX12, AMBRA1, ANKRD33, ANKRD45, ANKRD65, ANP32B, ARID4A, ARMH4, ASAP3, ASF1A, ATF5, ATF7IP2,
ATP6V0A1, AVPI1, AXDND1, BAX, BCAS2, BCAS3, BCAT1, BHLHE40, BLTP2, BRI3, BTBD19, C12orf43, C19orf38, C1orf74, C20orf202, C2CD2L, C3orf86P, C6orf62, C6orf89, CANT1, CAPG, CAPN7, CARD8, CASP2, CBLIF,
CBR1, CCDC126, CCDC136, CCDC137, CCDC90B, CCRL2, CD22, CD53, CDHR2, CDK5R1, CDK5RAP2, CENATAC, CETN3, CFDP1, CHD9, CITED4, CKS2, CLIC4, CLPX, CMTM3, COG1, COG2, CPNE1, CPNE2, CPXM2,
CS, CSF1, CSNK2A1, CTBS, CYBRD1, DAP, DCAF12, DCTN4, DDIT3, DDR1, DHRSX, DHX40, DNAJC27, DNASE2, DOCK11, DUSP13B, DYNC2I1, DYNLT4, EML4, ENO1, EOGT, ERAP1, ERI1, FAM199X, FCHSD2,
FDPS, FEM1A, FHIP2B, FMC1, FTL, G0S2, GCSH, GDF15, GGH, GMPR, GNG4, GNL3L, GPATCH3, GPATCH8, GTF2A1, GTF2B, GTF2IRD1, GTPBP2, H1-0, H2AC7, H3-3A, H4C1, HDDC2, HERC1, HERC4,
HERPUD1, HEXIM1, HLA-DMA, HLTF, HMOX1, HOXB2, HSCB, HSPA5, HTATIP2, HTR5A, HUS1B, IFI27, IL1R1, KATNA1, KCNAB1, KIF2A, KLF3, KLHDC7B, KLHL27, KRABD1, KRT19, LCOR, LEPROTL1, LIN28A, LIPC,
LMO2, LRRC61, LSM10, LUC7L2, MACC1, MADD, MAK16, MAN2A2, MAPT, MBIP, MBLAC1, MDM2, MEF2D, METTL27, METTL3, MICALL1, MPDU1, MPND, MR1, MRPL55, MRPS27, NAA38, NADK2, NAGLU, NAPEPLD,
NBPF12, NDUFAB1, NDUFV1, NELFE, NENF, NFATC3, NIPSNAP1, NNT, NOP53, NOSIP, NR0B2, NRDE2, NSMAF, NTPCR, NUCKS1, NUP210, NUPR1, OCIAD2, OPLAH, OSBPL10, OXA1L, P4HB, PANK3, PARP1, PBK,
PCBP1, PCYOX1, PDE12, PDK1, PIAS1, PICALM, PIGL, PIP4K2A, PKNOX1, PLAAT4, PLEKHB2, PNISR, POGZ, PPFIA4, PPP1R14D, PPP1R15B, PPP4R1, PRKAR1B, PRRG2, PTPN1, QTGAL, RAD9B, RAN, RBBP4, RBM12,
RBM38, RCC2, RCSD1, REPIN1, REV3L, RFC1, RFC5, RHOBTB3, RILP, RIN3, RPA2, RPF1, RPL6, RPS6KC1, RTN4, SAMD9L, SAT1, SCAND3, SEC14L1, SEC24C, SEPHS2, SESN2, SETD4, SFT2D2, SH2D6,
SHLD1, SIDT2, SLC20A2, SLC30A5, SLC34A1, SLC40A1, SLC7A5, SMIM3, SMUG1, SNAPC2, SPG11, SREBF2, SRP19, SRSF3, ST6GALNAC1, STAP2, STK40, STMP1, STRIP1, SUCNR1, SUMO1, SUMO2, SYF2, SYT12, TAF6L,
TASOR2, TBX6, TCERG1, TEX2, TEX22, THRB, TIMM50, TIMM8A, TM7SF3, TMED1, TMEM14B, TMEM161B, TMEM164, TMEM86A, TMEM87A, TMOD3, TOMM7, TP53BP2, TRIB3, TRIM17, TRIM63, TRNAU1AP, TRPC4AP, TSEN34, TSLIG1,
TSSK3, TUBG2, TULP2, TXLNA, TXN, TXNDC11, TXNDC2, TYW2, UBA5, UBA6, UBAC2, UBE2F, UFL1, UGGT1, UNK, USP14, USP3, UTP11, VCL, VDAC2, VIM, VPS29, WBP1L, WDR13, WDR33,
WSB1, XPOT, YES1, ZAP70, ZBED1, ZC3H7A, ZCCHC7, ZFAT, ZFYVE1, ZFYVE27, ZMYND8, ZNF22, ZNF280A, ZNF280D, ZNF397, ZNF518A, ZNF589, ZNF8, ZSCAN10, ZSCAN31
